# cicaprost

Organism: Homo sapiens
Source: DrugCentral

Targets (6):
- PTGER1 (prostaglandin E receptor 1): pKi 5.9; gpcr
- PTGER3 (prostaglandin E receptor 3): pKi 6.6; gpcr
- PTGIR (prostaglandin I2 receptor): pKi 7.8; gpcr
- PTGER4 (prostaglandin E receptor 4): pKi 7.4; gpcr
- PTGFR (prostaglandin F receptor): pKi 5.873; gpcr
- PTGDR (prostaglandin D2 receptor): pKi 5.873; gpcr
